12946996-Table3
Homo sapiens, Harmonizome dataset GeneSigDB Published Gene Signatures

Study: PMID:12946996
Link: http://genesigdb.org/genesigdb/signaturedetail.jsp?signatureId=12946996-Table3
Set type: PubMedID
Association: gene-PubMedID associations by PubMedID of publication reporting gene signature
Measurement: association by data aggregation

Genes (22):
IL10, IL10RA, IL13, IL15, IL16, IL18R1, IL18RAP, IL1B, IL1R1, IL1R2, IL1RN, IL21, IL22, IL26, IL2RA, IL2RB, IL3, IL4, IL5, IL6R, IL7R, IL9
